microRNA set: CADM2
Species: Homo sapiens
Database: miEAA, NPInter mature

microRNAs (70):
hsa-miR-106a-3p, hsa-miR-106b-3p, hsa-miR-1183, hsa-miR-1206, hsa-miR-1208, hsa-miR-122-3p, hsa-miR-1284, hsa-miR-1305, hsa-miR-137-3p, hsa-miR-142-3p, hsa-miR-144-3p, hsa-miR-153-3p, hsa-miR-17-3p, hsa-miR-183-3p, hsa-miR-186-3p, hsa-miR-200a-3p, hsa-miR-200b-3p, hsa-miR-20a-3p, hsa-miR-20b-3p, hsa-miR-25-3p, hsa-miR-298, hsa-miR-302a-3p, hsa-miR-302b-3p, hsa-miR-302c-3p, hsa-miR-302d-3p,
hsa-miR-302e, hsa-miR-3123, hsa-miR-3133, hsa-miR-3162-5p, hsa-miR-32-3p, hsa-miR-33a-3p, hsa-miR-33b-3p, hsa-miR-340-3p, hsa-miR-342-3p, hsa-miR-363-3p, hsa-miR-367-3p, hsa-miR-371a-3p, hsa-miR-372-3p, hsa-miR-373-3p, hsa-miR-374a-3p, hsa-miR-376a-3p, hsa-miR-376b-3p, hsa-miR-376c-3p, hsa-miR-410-3p, hsa-miR-421, hsa-miR-448, hsa-miR-452-3p, hsa-miR-494-3p, hsa-miR-519d-3p, hsa-miR-520a-3p,
hsa-miR-520b-3p, hsa-miR-520c-3p, hsa-miR-520d-3p, hsa-miR-520e-3p, hsa-miR-520f-3p, hsa-miR-526b-3p, hsa-miR-543, hsa-miR-548l, hsa-miR-5590-3p, hsa-miR-570-3p, hsa-miR-575, hsa-miR-579-3p, hsa-miR-664a-3p, hsa-miR-873-5p, hsa-miR-875-3p, hsa-miR-889-3p, hsa-miR-892b, hsa-miR-92a-1-5p, hsa-miR-92b-3p, hsa-miR-93-3p
